# positive regulation of trophoblast cell migration

Organism: Rattus norvegicus
Source: Gene Ontology annotations
Aspect: biological process
Evidence codes: IEA electronic annotation; ISO sequence orthology; ISS sequence or structural similarity

Any process that activates or increases the frequency, rate or extent of trophoblast cell migration.

Genes annotated directly (3):
- C1qbp (complement C1q binding protein): involved in, ISS; IEA; ISO
- Apela (apelin receptor early endogenous ligand): involved in, ISS
- Syde1 (synapse defective Rho GTPase activating protein 1): involved in, IEA; ISO

Genes annotated directly: involved in, ISO (4):
- Acvr1b (activin A receptor type 1B)
- Ago2 (argonaute RISC catalytic component 2)
- Smurf2 (SMAD specific E3 ubiquitin protein ligase 2)
- Vegfa (vascular endothelial growth factor A)

Identifier: GO:1901165
Synonyms: up regulation of trophoblast cell migration; up-regulation of trophoblast cell migration; upregulation of trophoblast cell migration
Parent terms: is a positive regulation of cell migration; is a positive regulation of developmental process; is a positive regulation of multicellular organismal process; is a regulation of trophoblast cell migration; is a positive regulation of reproductive process
Regulates: positively regulates trophoblast cell migration
